Organism: Rattus norvegicus
Source: Gene Ontology annotations
Aspect: biological process
Evidence codes: IBA biological aspect of ancestor; IEA electronic annotation; ISO sequence orthology

Genes annotated directly (5):
- Ppp4r3b (protein phosphatase 4, regulatory subunit 3B): involved in, IBA; IEA; ISO
- Ppp4c (protein phosphatase 4, catalytic subunit): involved in, ISO
- Pml (PML nuclear body scaffold): involved in, IEA; ISO
- Ppp4r2 (protein phosphatase 4, regulatory subunit 2): involved in, ISO
- Dek (DEK proto-oncogene): acts upstream of or within, ISO | involved in, IBA; IEA

Genes annotated directly: involved in, IBA (4):
- Ppp4r3a (protein phosphatase 4, regulatory subunit 3A)
- Ppp4r3cl1 (protein phosphatase 4 regulatory subunit 3C like 1)
- Ppp4r3cl2 (protein phosphatase 4 regulatory subunit 3C like 2)
- Ppp4r3cl3 (protein phosphatase 4 regulatory subunit 3C like 3)

Further genes annotated to more specific terms (119):
- Abl1 (ABL proto-oncogene 1, non-receptor tyrosine kinase)
- Actb (actin, beta)
- Actl6a (actin-like 6A)
- Actr2 (actin related protein 2)
- Ager (advanced glycosylation end product-specific receptor)
- Arid2 (AT-rich interaction domain 2)
- Atm (ATM serine/threonine kinase)
- Aunip (aurora kinase A and ninein interacting protein)
- Blm (BLM RecQ like helicase)
- Brd8 (bromodomain containing 8)
- C1qbp (complement C1q binding protein)
- Cgas (cyclic GMP-AMP synthase)
- Chek1 (checkpoint kinase 1)
- Crebbp (CREB binding lysine acetyltransferase)
- Csnk2a1 (casein kinase 2 alpha 1)
- Cyren (cell cycle regulator of NHEJ)
- Ddx11 (DEAD/H-box helicase 11)
- Dmap1 (DNA methyltransferase 1-associated protein 1)
- Dyrk1a (dual specificity tyrosine phosphorylation regulated kinase 1A)
- Ep400 (E1A binding protein p400)
- Epc1 (enhancer of polycomb 1)
- Epc2 (enhancer of polycomb 2)
- Ercc6 (ERCC excision repair 6, chromatin remodeling factor)
- Fancb (FA complementation group B)
- Fbh1 (F-box DNA helicase 1)
- Fh (fumarate hydratase)
- Fignl1 (fidgetin-like 1)
- Firrm (FIGNL1 interacting regulator of recombination and mitosis)
- Fmn2 (formin 2)
- Foxm1 (forkhead box M1)
- Fus (Fus RNA binding protein)
- Hdgfl2 (HDGF like 2)
- Helb (DNA helicase B)
- Helq (helicase, POLQ-like)
- Hmga2 (high mobility group AT-hook 2)
- Hsf1 (heat shock transcription factor 1)
- Ing3 (inhibitor of growth family, member 3)
- Kat5 (lysine acetyltransferase 5)
- Kdm1a (lysine demethylase 1A)
- Kdm4d (lysine demethylase 4D)
- Khdc3 (KH domain containing 3, subcortical maternal complex member)
- Klhl15 (kelch-like family member 15)
- Kmt5a (lysine methyltransferase 5A)
- Kmt5b (lysine methyltransferase 5B)
- Kmt5c (lysine methyltransferase 5C)
- Mad2l2 (mitotic arrest deficient 2 like 2)
- Mbtd1 (mbt domain containing 1)
- Meaf6 (MYST/Esa1-associated factor 6)
- Mgmt (O-6-methylguanine-DNA methyltransferase)
- Mir221 (microRNA 221)
- Morf4l1 (mortality factor 4 like 1)
- Morf4l2 (mortality factor 4 like 2)
- Mre11
- Mrgbp (MRG domain binding protein)
- Mrnip (MRN complex interacting protein)
- Nbn (nibrin)
- Nsd2 (nuclear receptor binding SET domain protein 2)
- Nudt16l1 (nudix hydrolase 16 like 1)
- Ogg1 (8-oxoguanine DNA glycosylase)
- Ooep (oocyte expressed protein)
- Otub1 (OTU deubiquitinase, ubiquitin aldehyde binding 1)
- Parp1 (poly (ADP-ribose) polymerase 1)
- Parp3 (poly (ADP-ribose) polymerase family, member 3)
- Parpbp (PARP1 binding protein)
- Peli1 (pellino E3 ubiquitin protein ligase 1)
- Pias4 (protein inhibitor of activated STAT, 4)
- Plk1 (polo-like kinase 1)
- Pnkp (polynucleotide kinase 3'-phosphatase)
- Polq (DNA polymerase theta)
- Pot1 (protection of telomeres 1)
- Prkdc (protein kinase, DNA-activated, catalytic subunit)
- Prmt1 (protein arginine methyltransferase 1)
- Rad50
- Rad51 (RAD51 recombinase)
- Rad51ap1 (RAD51 associated protein 1)
- Radx (RPA1 related single stranded DNA binding protein, X-linked)
- Recql5 (RecQ like helicase 5)
- Rif1 (replication timing regulatory factor 1)
- Rnf126 (ring finger protein 126)
- Rnf169 (ring finger protein 169)
- Rnf8 (ring finger protein 8)
- Rpa2 (replication protein A2)
- Rtel1 (regulator of telomere elongation helicase 1)
- Ruvbl1 (RuvB-like AAA ATPase 1)
- Ruvbl2 (RuvB-like AAA ATPase 2)
- Senp3 (SUMO specific peptidase 3)
- Setd2 (SET domain containing 2, histone lysine methyltransferase)
- Setmar (SET and mariner transposase domain methyltransferase)
- Shld1 (shieldin complex subunit 1)
- Shld2 (shieldin complex subunit 2)
- Shld3 (shieldin complex subunit 3)
- Sirt1 (sirtuin 1)
- Sirt6 (sirtuin 6)
- Skp2 (S-phase kinase associated protein 2)
- Slf1 (SMC5/6 complex localization factor 1)
- Slf2 (SMC5/6 complex localization factor 2)
- Smchd1 (structural maintenance of chromosomes flexible hinge domain containing 1)
- Spidr (scaffold protein involved in DNA repair)
- Spire1 (spire-type actin nucleation factor 1)
- Spire2 (spire-type actin nucleation factor 2)
- Terf2ip (TERF2 interacting protein)
- Tex15 (testis expressed 15, meiosis and synapsis associated)
- Timeless (timeless circadian regulator)
- Top2b (DNA topoisomerase II beta)
- Tp53bp1 (tumor protein p53 binding protein 1)
- Trrap (transformation/transcription domain-associated protein)
- Twist1 (twist family bHLH transcription factor 1)
- Ube2n (ubiquitin-conjugating enzyme E2N)
- Ube2v2 (ubiquitin conjugating enzyme E2 V2)
- Ubqln4 (ubiquilin 4)
- Uchl3 (ubiquitin C-terminal hydrolase L3)
- Usp51 (ubiquitin specific peptidase 51)
- Vps72 (vacuolar protein sorting 72 homolog)
- Was (WASP actin nucleation promoting factor)
- Wdr48 (WD repeat domain 48)
- Wrap53 (WD repeat containing, antisense to TP53)
- Yeats4 (YEATS domain containing 4)
- Zcwpw1 (zinc finger CW-type and PWWP domain containing 1)
- Zfp365 (zinc finger protein 365)

GO term: regulation of double-strand break repair
Any process that modulates the frequency, rate or extent of double-strand break repair.
Identifier: GO:2000779
Parent terms: is a regulation of DNA repair
Regulates: regulates double-strand break repair
Child terms with annotated genes: regulation of double-strand break repair via homologous recombination (83); negative regulation of double-strand break repair (38); positive regulation of double-strand break repair (80); regulation of double-strand break repair via nonhomologous end joining (28)
